Organism: Rattus norvegicus
Source: Alliance of Genome Resources disease annotations
Evidence codes: IEA electronic annotation

Associated genes (1):
- Tgfb3 (transforming growth factor, beta 3): implicated via orthology, IEA based on TGFB3 (Hsa)

Disease: arrhythmogenic right ventricular dysplasia 1
An arrhythmogenic right ventricular dysplasia that has material basis in heterozygous mutation in the TGFB3 gene on chromosome 14q24.
Identifier: DOID:0110070
Synonyms: ARRHYTHMOGENIC RIGHT VENTRICULAR CARDIOMYOPATHY 1; ARRHYTHMOGENIC RIGHT VENTRICULAR CARDIOMYOPATHY, TYPE 1; ARVC1; ARVD1; familial arrhythmogenic right ventricular dysplasia 1
Parent terms: is a arrhythmogenic right ventricular cardiomyopathy; is a autosomal dominant disease
